Organism: Homo sapiens
Source: ChEA3 tissue library, ovary
Content: genes co-expressed with the factor in samples of this tissue

Co-expressed genes (300):
ZFTRAF1 GPAA1 SCRIB SLC33A2 PPP1R16A GLI4 HGH1 SHARPIN PYCR3 EPPK1 ZNF517 ARHGAP39 HSF1 ZNF512B CPSF1 ZFP41 LRRC14 BRF1 VPS51 RABEP2 NRBP2 MROH6 JRK MXD4 PARP10
RAI1 TRAPPC9 DGCR2 HDAC10 LCN12 VWA1 PIGL MYBBP1A CEP170B ZBTB46 MECP2 CIAO3 ANAPC2 ASPNAT LZTR1 THEM6 FZR1 ARFGAP1 AHDC1 ZNRF3 DAB2IP FAAP100 NSUN5P1 ZNF444 CNNM3
GRIK5 BTBD2 ZNF707 ZDHHC8 TMEM129 POLR2A FBXL6 CELSR1 NPEPL1 RP11-152F13.13 OGFR ATP13A1 BGLAP RHBDD3 ARRDC1 DUSP22 PTP4A3 RP11-12A20.6 MTG2 SPTBN2 MICAL3 SACK1H RBM14-RBM4 MAP1S DVL1
MED16 TYSND1 TAB1 LYNX1 ATP13A2 RBM38 IRAK1 ZC3H3 AC016739.2 PKD1P1 DNAJC5 RHBDF2 PTOV1 PLXNB1 ALDH16A1 TNS2 CCDC85C BOP1 TMEM39B DGAT1 ADAMTSL2 OPLAH CD151 PCDH1 NCOR2
FBXW5 CYBC1 DGKQ HSPA1B TEDC1 MEGF6 MTRNR2L3 RP11-565P22.6 FUZ POLD1 NEURL4 CSKMT SEMA4C ZER1 PLXNB2 ZNF500 AARS2 PRDM11 SLC45A4 PCNX3 KIAA2013 NELFB CRB2 STAG3L3 TRMT61A
LIMS2 CORO1B BRAT1 RNF44 PACS2 TONSL GMPPB LRRC47 LEMD2 PVRIG2P FAAP20 FOXK1 SPHK2 MAPK15 IRF2BPL ALKBH4 LETM1 IKBKG NRG3 NKD1 PALD1 SOX12 JMJD4 NTN1 RXRA
TMEM201 MAP2K2 PRMT2IP ULK1 LRP5 GAS6 MIB2 TNK2 TWF2 RP13-580B18.2 ADAM33 LZTS2 GAK INTS5 ADAMTS10 SGSM2 FAM20C C19orf48P C1orf159 TANGO2 TLE5 TMEM8B GRK2 FBXL15 PKD1P6
SCAMP4 RANGAP1 NTMT1 MROH1 MIGA2 ZNF710 B4GALT7 NDUFV1 ADAMTS2 CYLC2 ANAPC5 CROCC SNX33 KIFC2 PCDHGA8 ARFRP1 CSK PUS1 SLC1A5 PPP1R37 SART1 NPTXR SGSH RNPEPL1 RP11-1212A22.1
WASH3P RAB43 SOX18 KLHL26 SP2 DOK7 VEGFB CIITA SBF1 WDR13 HEXD ASL CNNM4 PLEKHM2 TRMT2A SAMD10 AC011530.4 SNRNP70 GOLGA2P7 ABCA2 SELENOO MOB2 PPP1R12C RTEL1 RHOH
GRINA CLUH PDPK2P EEF2K PIGQ HDAC5 CASKIN2 TBC1D17 CSPG4P10 HLA-F POLL TCEA2 SPG7 EPHB3 ARHGEF17 AMDHD2 PTCD1 CHRM4 PLXNA1 SYTL1 LRPAP1 MAPKBP1 ARMC5 SPON2 METTL13
ADCK5 ARVCF CTBP1 CCDC22 CIMAP1A UBAP1L SH3GL1 SETD1B RABL6 EHMT2 PEX16 VPS28 HSPBP1 RGS12 FBXL19 MLST8 CICP14 RAB40C OGFOD2 ERF FBXL14 MAU2 KLHL25 ZNF696 SKI
B3GALT6 MED25 CNTFR KCNK10 RTEL1-TNFRSF6B RECQL4 ICAM2 GSDMD MRRF LMF2 NDOR1 LLGL1 NPRL3 TMEM250 FASN GLIS2 CACFD1 NT5DC2 AMN FBXO46 FAM193B DNPH1 IL17RC NFIC COL16A1

Transcription factor: TIGD5 (tigger transposable element derived 5)
